# myasthenia gravis

Organism: Homo sapiens
Source: Rat Genome Database disease ontology annotations
Evidence codes: EXP inferred from experiment; IAGP association of genotype and phenotype; IEP expression pattern; IMP mutant phenotype

An autoimmune disease of the nervous system that has material basis in antibodies to acetylcholine receptors at the neuromuscular junction, has symptom ptosis, has symptom diplopia, has symptom dysphagia, has symptom dysarthria, has symptom muscle weakness and has symptom shortness of breath.

Genes annotated directly (17):
- ACHE (acetylcholinesterase (Yt blood group)): IMP PMID:17986328
- ADRB2 (adrenoceptor beta 2): IAGP PMID:10606977
- CFB (complement factor B): EXP from CTD PMID:6605118
- CHRM1 (cholinergic receptor muscarinic 1): IMP PMID:17764462
- CXCL10 (C-X-C motif chemokine ligand 10): IEP PMID:15843529
- CXCR3 (C-X-C motif chemokine receptor 3): IEP PMID:15843529
- ESR2 (estrogen receptor 2): IEP PMID:15661863
- FAS (Fas cell surface death receptor): EXP from CTD PMID:15169653; IEP PMID:23043710
- HLA-B (major histocompatibility complex, class I, B): EXP from CTD PMID:6402089
- HLA-DPB1 (major histocompatibility complex, class II, DP beta 1): EXP from CTD PMID:17956852
- HLA-DQA1 (major histocompatibility complex, class II, DQ alpha 1): IAGP PMID:10593018 | susceptibility, IAGP PMID:19561379
- HLA-DQB1 (major histocompatibility complex, class II, DQ beta 1): IAGP PMID:10593018 | susceptibility, IAGP PMID:19561379
- HLA-DRB1 (major histocompatibility complex, class II, DR beta 1): onset, IAGP PMID:15003812 | susceptibility, IAGP PMID:21924912
- IL2RB (interleukin 2 receptor subunit beta): IAGP PMID:20728947
- MUSK (muscle associated receptor tyrosine kinase): EXP from CTD PMID:22981737 | severity, IEP PMID:26025053 | treatment, IEP PMID:22218276
- POMC (proopiomelanocortin): EXP from CTD PMID:4323972
- PTPN22 (protein tyrosine phosphatase non-receptor type 22): IAGP PMID:19693092

Further genes annotated to more specific terms (14):
ARPC5, C3, C6, CD40LG, CHAT, CHRNA1, CTSL, CXCL9, IL15, IL23R, IL2RA, IL4R, MYOG, RAPSN

Identifier: DOID:437
Synonyms: generalized myasthenia gravis
Parent terms: is a autoimmune disease of musculoskeletal system; is a autoimmune disease of peripheral nervous system; is a neuromuscular junction disease
Child terms with annotated genes: congenital myasthenic syndrome 6 (1); Experimental Autoimmune Myasthenia Gravis (17)
